Glutathione and one carbon metabolism(Mus musculus)
Mus musculus (genes given as human orthologs), Harmonizome dataset WikiPathways Pathways

Link: http://www.wikipathways.org/instance/WP730_r72143
Set type: pathway

Genes (26):
AHCY AHCYL2 AMT ANPEP BHMT CHDH CTH DNMT1 DNMT3A DNMT3B G6PD GCLC GCLM GGT1 GGT5 GSR GSS IDH1 MAT1A MAT2B MTHFR MTR MTRR OPLAH SHMT1
SHMT2
